# glycogen metabolic process

Organism: Caenorhabditis elegans
Source: Gene Ontology annotations
Aspect: biological process
Evidence codes: IBA biological aspect of ancestor; IEA electronic annotation; IMP mutant phenotype

The chemical reactions and pathways involving glycogen, a polydisperse, highly branched glucan composed of chains of D-glucose residues in alpha-(1->4) glycosidic linkage, joined together by alpha-(1->6) glycosidic linkages.

Genes annotated directly (8):
- D1005.2 (UTP--glucose-1-phosphate uridylyltransferase): involved in, IBA
- oga-1 (protein O-GlcNAcase): involved in, IMP PMID:16882729
- ogt-1 (UDP-N-acetylglucosamine--peptide N-acetylglucosaminyltransferase;protein O-GlcNAc transferase): involved in, IMP PMID:16882729
- phka-1 (Phosphorylase b kinase regulatory subunit;putative phosphorylase b kinase regulatory subunit alpha): involved in, IEA
- phkb-1 (Phosphorylase b kinase regulatory subunit): involved in, IEA
- phkg-1 (Protein kinase domain-containing protein;phosphorylase kinase): involved in, IEA; IBA
- pqm-1 (Zinc finger transcription factor pqm-1): involved in, IMP (happens during response to hypoxia) PMID:33009389
- rml-1 (UTP--glucose-1-phosphate uridylyltransferase): involved in, IBA

Further genes annotated to more specific terms (17):
- aagr-1 (P-type domain-containing protein)
- aagr-2 (P-type domain-containing protein)
- aagr-3 (Glucosidase II subunit alpha)
- agl-1 (Glycogen debranching enzyme)
- atg-10 (Ubiquitin-like-conjugating enzyme ATG10)
- atg-18 (Autophagy-related protein 18)
- atg-2 (Autophagy-related protein 2)
- atg-3 (Ubiquitin-like-conjugating enzyme ATG3)
- D2085.7 (Integrase)
- epg-6 (Ectopic P granules protein 6)
- epg-7 (Autophagy-related protein 11 C-terminal domain-containing protein)
- gsy-1 (Glycogen)
- gyg-1 (Glycogenin-1)
- gyg-2 (glycogenin glucosyltransferase)
- lgg-3 (Ubiquitin-like protein atg-12)
- pygl-1 (Alpha-1,4 glucan phosphorylase)
- T04A8.7 (1,4-alpha-glucan branching enzyme)

Identifier: GO:0005977
Synonyms: glycogen metabolism
Parent terms: is a energy reserve metabolic process; is a glucan metabolic process
Child terms with annotated genes: glycogen biosynthetic process (7); glycogen catabolic process (13)
